Organism: Caenorhabditis elegans
Source: Alliance of Genome Resources disease annotations
Evidence codes: IEA electronic annotation

Associated genes (1):
- rhgf-3 (DH domain-containing protein): implicated via orthology, IEA based on ARHGEF2 (Hsa)

Disease: neurodevelopmental disorder with midbrain and hindbrain malformations
A syndromic intellectual disability characterized by mild microcephaly, midbrain-hindbrain malformations, decreased reflexes, impaired fine motor movements, and variable dysmorphic features that has material basis in homozygous mutation in the ARHGEF2 gene on chromosome 1q22.
Identifier: DOID:0080312
Synonyms: ARHGEF2-RELATED CONDITION; NEDMHM
Parent terms: is a autosomal recessive disease; is a syndromic intellectual disability; is a Nervous System Malformations
